Organism: Homo sapiens
Source: Gene Ontology annotations
Aspect: molecular function
Evidence codes: IDA direct assay; IEA electronic annotation; IMP mutant phenotype; NAS non-traceable author statement

Genes annotated directly (7):
- P2RX1: enables, IDA PMID:8834001; IEA
- P2RX2: enables, NAS PMID:17895406; IEA
- P2RX3: enables, NAS PMID:17895406; IDA PMID:27626375; IEA
- P2RX4: enables, IMP PMID:11606481; IDA PMID:9016352; IEA
- P2RX5: enables, NAS PMID:17895406; IEA
- P2RX6: enables, NAS PMID:12088286; IEA
- P2RX7: enables, IDA PMID:9038151; IEA

Further genes annotated to more specific terms (13):
GPR171, GPR34, GPR87, P2RY1, P2RY11, P2RY12, P2RY13, P2RY14, P2RY2, P2RY4, P2RY6, P2RY8, PTAFR

GO term: purinergic nucleotide receptor activity
Combining with a purine nucleotide and transmitting the signal from one side of the membrane to the other to initiate a change in cell activity.
Identifier: GO:0001614
Synonyms: purinoceptor; purinoreceptor
Parent terms: is a nucleotide receptor activity
Child terms with annotated genes: G protein-coupled purinergic nucleotide receptor activity (13)
